GO term: double-stranded telomeric DNA binding
Species: Xenopus tropicalis
Database: Gene Ontology annotations
Description: Binding to double-stranded telomere-associated DNA.
Identifier: GO:0003691
Parent terms: is a double-stranded DNA binding; is a telomeric repeat DNA binding
Aspect: molecular function
Evidence codes: IBA biological aspect of ancestor; IEA electronic annotation

Genes annotated directly (4):
- hmbox1 (homeobox containing 1): enables, IEA
- rad50 (RAD50 homolog, double strand break repair protein): enables, IBA
- terf1 (telomeric repeat binding factor (NIMA-interacting) 1): enables, IEA; IBA
- terf2 (telomeric repeat binding factor 2): enables, IEA; IBA
